Organism: Xenopus laevis
Source: Alliance of Genome Resources disease annotations
Evidence codes: IEA electronic annotation

Associated genes (1):
- ttc8.L (tetratricopeptide repeat domain 8 L homeolog): implicated via orthology, IEA based on TTC8 (Hsa)

Disease: Bardet-Biedl syndrome 8
A Bardet-Biedl syndrome that has material basis in homozygous mutation in the TTC8 gene on chromosome 14q31.
Identifier: DOID:0110130
Synonyms: BBS8
Parent terms: is a Bardet-Biedl syndrome
